Organism: Rattus norvegicus
Source: miRecords validated targets

Validated targets (2):
- Zeb1 (zinc finger E-box binding homeobox 1): PMID 19167416
- Zeb2 (zinc finger E-box binding homeobox 2): PMID 19167416

microRNA: rno-miR-200c
